Organism: Homo sapiens
Source: Gene Ontology annotations
Aspect: molecular function
Evidence codes: EXP inferred from experiment; IDA direct assay; IEA electronic annotation; ISS sequence or structural similarity; NAS non-traceable author statement

Genes annotated directly (9):
- CACNA1E: enables, IDA PMID:30343943
- GRIN2D (glutamate ionotropic receptor NMDA type subunit 2D): enables, IEA
- HCN1 (hyperpolarization activated cyclic nucleotide gated potassium channel 1): enables, IDA PMID:28086084
- HVCN1 (hydrogen voltage gated channel 1): enables, EXP PMID:18509058; EXP PMID:19805063
- KCNQ2: enables, IDA (has input potassium(1+); has input rubidium(1+); has input caesium(1+); has input sodium(1+)) PMID:28793216
- KCNQ3: enables, IDA (has input potassium(1+); has input rubidium(1+); has input caesium(1+); has input sodium(1+)) PMID:28793216
- PKD2: enables, IDA (has input barium cation; has input caesium(1+)) PMID:11252306
- TMEM109 (transmembrane protein 109): enables, ISS (has input potassium(1+); has input calcium(2+))
- TMEM43 (transmembrane protein 43): enables, IDA (part of metal ion transport)

Complexes and other annotated entities (4):
- NMDA receptor complex, GluN1-GluN2D: enables, NAS PMID:36959261
- NMDA receptor complex, GluN1-GluN2C: enables, IDA PMID:36309015
- NMDA receptor complex, GluN1-GluN2B: enables, IDA PMID:34321660
- NMDA receptor complex, GluN1-GluN2A-GluN2B: enables, ISS

Further genes annotated to more specific terms (135):
- ABCC8 (ATP binding cassette subfamily C member 8)
- ABCC9 (ATP binding cassette subfamily C member 9)
- CACHD1 (cache domain containing 1)
- CACNA1A
- CACNA1B
- CACNA1C
- CACNA1D
- CACNA1F
- CACNA1G
- CACNA1H
- CACNA1I
- CACNA1S
- CACNA2D1
- CACNA2D2
- CACNA2D3
- CACNA2D4
- CACNB1
- CACNB2
- CACNB3
- CACNB4
- CACNG1
- CACNG2
- CACNG3
- CACNG4
- CACNG5
- CACNG6
- CACNG7
- CACNG8
- CALHM1 (calcium homeostasis modulator 1)
- CATSPER1
- CATSPER2
- CATSPER3
- CATSPER4
- GRM7 (glutamate metabotropic receptor 7)
- HCN2 (hyperpolarization activated cyclic nucleotide gated potassium and sodium channel 2)
- HCN3 (hyperpolarization activated cyclic nucleotide gated potassium channel 3)
- HCN4 (hyperpolarization activated cyclic nucleotide gated potassium channel 4)
- KCNA1
- KCNA10
- KCNA2
- KCNA3
- KCNA4
- KCNA5
- KCNA6
- KCNA7
- KCNAB1
- KCNAB2
- KCNAB3
- KCNB1
- KCNB2
- KCNC1
- KCNC2
- KCNC3
- KCNC4
- KCND1
- KCND2
- KCND3
- KCNE1
- KCNE2
- KCNE3
- KCNE4
- KCNE5
- KCNF1
- KCNG1
- KCNG2
- KCNG3
- KCNG4
- KCNH1
- KCNH2
- KCNH3
- KCNH4
- KCNH5
- KCNH6
- KCNH7
- KCNH8
- KCNIP2
- KCNJ1 (potassium inwardly rectifying channel subfamily J member 1)
- KCNJ10 (potassium inwardly rectifying channel subfamily J member 10)
- KCNJ11 (potassium inwardly rectifying channel subfamily J member 11)
- KCNJ12 (potassium inwardly rectifying channel subfamily J member 12)
- KCNJ13 (potassium inwardly rectifying channel subfamily J member 13)
- KCNJ14 (potassium inwardly rectifying channel subfamily J member 14)
- KCNJ15 (potassium inwardly rectifying channel subfamily J member 15)
- KCNJ16 (potassium inwardly rectifying channel subfamily J member 16)
- KCNJ18 (potassium inwardly rectifying channel subfamily J member 18)
- KCNJ2 (potassium inwardly rectifying channel subfamily J member 2)
- KCNJ3 (potassium inwardly rectifying channel subfamily J member 3)
- KCNJ4 (potassium inwardly rectifying channel subfamily J member 4)
- KCNJ5 (potassium inwardly rectifying channel subfamily J member 5)
- KCNJ6 (potassium inwardly rectifying channel subfamily J member 6)
- KCNJ8 (potassium inwardly rectifying channel subfamily J member 8)
- KCNJ9 (potassium inwardly rectifying channel subfamily J member 9)
- KCNK1 (potassium two pore domain channel subfamily K member 1)
- KCNK10 (potassium two pore domain channel subfamily K member 10)
- KCNK12 (potassium two pore domain channel subfamily K member 12)
- KCNK13 (potassium two pore domain channel subfamily K member 13)
- KCNK16 (potassium two pore domain channel subfamily K member 16)
- KCNK17 (potassium two pore domain channel subfamily K member 17)
- KCNK18 (potassium two pore domain channel subfamily K member 18)
- KCNK2 (potassium two pore domain channel subfamily K member 2)
- KCNK3 (potassium two pore domain channel subfamily K member 3)
- KCNK4 (potassium two pore domain channel subfamily K member 4)
- KCNK5 (potassium two pore domain channel subfamily K member 5)
- KCNK6 (potassium two pore domain channel subfamily K member 6)
- KCNK7 (potassium two pore domain channel subfamily K member 7)
- KCNK9 (potassium two pore domain channel subfamily K member 9)
- KCNMA1 (potassium calcium-activated channel subfamily M alpha 1)
- KCNN1 (potassium calcium-activated channel subfamily N member 1)
- KCNN2 (potassium calcium-activated channel subfamily N member 2)
- KCNN3 (potassium calcium-activated channel subfamily N member 3)
- KCNQ1
- KCNQ4
- KCNQ5
- KCNS1
- KCNS2
- KCNS3
- KCNT1 (potassium sodium-activated channel subfamily T member 1)
- KCNT2 (potassium sodium-activated channel subfamily T member 2)
- KCNV1
- KCNV2
- LRRC26 (leucine rich repeat containing 26)
- LRRC38 (leucine rich repeat containing 38)
- LRRC52 (leucine rich repeat containing 52)
- LRRC55 (leucine rich repeat containing 55)
- NCS1 (neuronal calcium sensor 1)
- OPRM1 (opioid receptor mu 1)
- RYR1 (ryanodine receptor 1)
- SCN2B
- SNAP25 (synaptosome associated protein 25)
- TMC1 (transmembrane channel like 1)
- TMC2 (transmembrane channel like 2)
- TPCN2 (two pore segment channel 2)
- TRPA1
- TRPV1
- TSPOAP1 (TSPO associated protein 1)

GO term: voltage-gated monoatomic cation channel activity
Enables the transmembrane transfer of a cation by a voltage-gated channel. A cation is a positively charged ion. A voltage-gated channel is a channel whose open state is dependent on the voltage across the membrane in which it is embedded.
Identifier: GO:0022843
Parent terms: is a voltage-gated monoatomic ion channel activity; is a monoatomic cation channel activity
Child terms with annotated genes: voltage-gated calcium channel activity (43); voltage-gated potassium channel activity (99); voltage-gated proton channel activity (1)
